GO term: acireductone synthase activity
Species: Schizosaccharomyces pombe
Database: Gene Ontology annotations
Description: Catalysis of the reactions:5-methylsulfanyl-2,3-dioxopentyl phosphate + H2O = 1,2-dihydroxy-5-(methylsulfanyl)pent-1-en-3-one + phosphate.
Identifier: GO:0043874
Parent terms: is a phosphatase activity
Aspect: molecular function
Evidence codes: IBA biological aspect of ancestor; IEA electronic annotation

Genes annotated directly (1):
- utr4 (methionine salvage haloacid dehalogenase-like hydrolase): enables, IEA; IBA
